Transcription factor: ZNF544 (zinc finger protein 544)
Species: Homo sapiens
Database: ChEA3 tissue library, osteoblast
Content: genes co-expressed with the factor in samples of this tissue

Co-expressed genes (300):
H2BC11, AC007040.11, NME7, MTHFD2L, NDUFB1, SACK1A, KLF17, TVP23C, IHO1, PECAM1, CCDC148, NSMCE2, RPS27L, ARL17B, WDR74, CH17-472G23.2, GSTO2, RP11-58E21.1, COX5B, CATIP, PRR34, LCN15, DCLRE1C, NDUFB5, VIL1,
MRPS22, PPA2, ZNF101, RAB26, SLC25A26, CFAP251, CCNH, SPIB, GIMAP2, CEP43, AP4S1, CRYBB2P1, CCDC90B, STARD10, EFCAB11, C5orf63, FBXO48, DEFA1, PDCD6IPP2, FMC1, TRNAU1AP, PFDN4, H2AC25, COX6B2, GSTZ1,
ASRGL1, NFU1, PAIP2B, NDUFAF6, TMEM78, CRIPT, KRABD1, ZNHIT3, STX8, SLC71A3P, RRP8, COX7B, RPL41, CFAP68, AC016712.1, SCAND1, ROMO1, ZNF3, SMIM26, MRPL42, RGS9, IFI27, IGHVII-28-2, LSM3, MEIOC,
DLEU1, TMEM256, ARIH2OS, RP11-390M11.1, COX7A2, ZSWIM7, CIAO2A, MYO1F, DGCR6L, BCAS4, DSG3, SEC14L3, H1-3, GEMIN6, CCDC88B, TSLIG1, MRPL57, ENHO, H2BC12L, UQCRH, SREK1IP1, RAD51C, FUT2, GPR82, MS4A10,
TCF23, MYL6B, NTAN1, RP11-395C17.1, USP17L6P, RP11-356I18.1, RPUSD4, TMEM14B, H3C8, CTRC, SLC3A1, CSF2, POLR2H, SLC34A2, ATPAF1, TRAPPC5, RPAIN, MCRIP2, ELOB, HOGA1, ISG20, SPAG16, ZNF157, TP53I3, OLA1P2,
CCDC63, SNRPG, NSG1, RP1-101G11.2, HES2, MARVELD3, TCEAL2, SLC22A11, AC092933.4, CMSS1, MITD1, MRPL33, UBL5, SMUG1, SELENOK, ZNF506, NDUFV2, HSCB, ATP5PD, DPY30, VSTM1, CA14, DRC8, MCMDC2, BBIP1,
LYRM4, IGBP1, BEST3, BTBD17, SAP18, NAA38, TMEM116, CTC-281F24.3, AC012314.1, AC012314.2, AC012314.3, AC012314.4, AC012314.5, AC012314.6, CCL5, PFDN6, AC093826.1, RBX1, ARL16, AC131263.1, EXOSC1, BAD, CTD-2026D20.3, FAM204A, KLK2,
NDUFB7, APOC1, CCDC38, STRA13, SLC25A53, CDC26, RBM47, TP53AIP1, MRPS28, SV2C, TAF7L, PCLAF, MOCS2, GAMT, ELOC, C22orf39, RP11-452G18.2, SMIM7, GCHFR, RPS18, LRG1, NDUFA2, RND1, SPATA31D4, GTF2H5,
ZMAT5, MRPL23, AMN1, MRPS17, RPS19, COA1, NUDT6, NUDCD2, PCNPP2, TZMP1, RPL39L, RAB13, METTL26, BPIFA2, DDT, MAS1, RHBG, ABHD1, RHOH, TMBIM7P, UQCC5, CSKMT, RP3-499B10.3, ATP5MJ, IZUMO1,
BOLA2B, FAM229B, APIP, COX14, ABCA10, CEP70, SPATA21, PTPMT1, PACRGL, TMEM160, TMA7, CCNC, TMEM126B, ITGB3BP, PTTG1, TREM2, MKRN9P, MEA1, AC010970.2, ACYP2, MRPL51, HYKK, POC1B, RP11-345J4.5, MRPL27,
CIMIP5, H4C9, RNF181, OAZ3, ECEL1P1, HINT2, H1-2, HAGH, PLAAT3, ACSL6, RPA3, PAM16, S100A13, MRPL22, PFDN5, SUGCT, AAMDC, LAGE3, SARNP, PI3, MRPL14, NDUFB6, RP11-465B22.3, PSMG2, RPL37A,
HMGN5, SCNM1, GPR87, PTRHD1, RPL32, ETNPPL, PIN4, OR4C3, COA8, OR5BD1P, RPL39, C16orf95, MIX23, CCDC13, UQCC2, HMGB1P17, NFKBIL1, ATP5MK, COX7C, CFAP144P1, RP11-44M6.3, ZNF354B, H2BC9, MRPL1, RND2
